Organism: Homo sapiens
Source: Harmonizome dataset TISSUES Text-mining Tissue Protein Expression Evidence Scores
Set type: tissue
Association: protein-tissue associations from automated text-mining of biomedical literature
Measurement: association by text-mining

Genes (58):
- NANOG (Nanog homeobox)
- HYI (hydroxypyruvate isomerase (putative))
- NES (nestin)
- SOX2 (SRY-box transcription factor 2)
- KRT3 (keratin 3)
- MTA3 (metastasis associated 1 family member 3)
- AQP3 (aquaporin 3 (Gill blood group))
- KLF4 (KLF transcription factor 4)
- DAZL (deleted in azoospermia like)
- NTF3 (neurotrophin 3)
- MTNR1A (melatonin receptor 1A)
- TLR6 (toll like receptor 6)
- DEFB103A (defensin beta 103A)
- SOX17 (SRY-box transcription factor 17)
- MTNR1B (melatonin receptor 1B)
- TLR10 (toll like receptor 10)
- HLA-G (major histocompatibility complex, class I, G)
- FZD9 (frizzled class receptor 9)
- CD44 (CD44 molecule (IN blood group))
- DEFB103B (defensin beta 103B)
- GDF9 (growth differentiation factor 9)
- BDNF (brain derived neurotrophic factor)
- SYCP3 (synaptonemal complex protein 3)
- PSIP1 (PC4 and SRSF1 interacting protein 1)
- ANXA3 (annexin A3)
- ACTG2 (actin gamma 2, smooth muscle)
- NAMPT (nicotinamide phosphoribosyltransferase)
- SNAI1 (snail family transcriptional repressor 1)
- ACTA2 (actin alpha 2, smooth muscle)
- CD9 (CD9 molecule)
- PITX3 (paired like homeodomain 3)
- THY1 (Thy-1 cell surface antigen)
- CD59 (CD59 molecule (CD59 blood group))
- CNTF (ciliary neurotrophic factor)
- DGAT1 (diacylglycerol O-acyltransferase 1)
- B2M (beta-2-microglobulin)
- BTC (betacellulin)
- POU5F1 (POU class 5 homeobox 1)
- TGFB1 (transforming growth factor beta 1)
- ZP3 (zona pellucida glycoprotein 3)
- ALB (albumin)
- KRT7 (keratin 7)
- SLPI (secretory leukocyte peptidase inhibitor)
- NEFM (neurofilament medium chain)
- CX3CL1 (C-X3-C motif chemokine ligand 1)
- PROM1 (prominin 1)
- GJB2 (gap junction protein beta 2)
- NOTCH2NLA (notch 2 N-terminal like A)
- NOTCH2 (notch receptor 2)
- MMUT (methylmalonyl-CoA mutase)
- FGF2 (fibroblast growth factor 2)
- CYP1A1 (cytochrome P450 family 1 subfamily A member 1)
- NOG (noggin)
- CDH1 (cadherin 1)
- TLR1 (toll like receptor 1)
- KRT19 (keratin 19)
- GDNF (glial cell derived neurotrophic factor)
- MGAM (maltase-glucoamylase)

Set: human amniotic epithelial cell
